Gene set: positive regulation of cytoplasmic transport (GO:1903651)
Species: Caenorhabditis elegans
Database: WormEnrichr library GO Biological Process AutoRIF
Set type: genes linked to the term through PubMed papers that mention both

Genes (21):
- sek-1 (Dual specificity mitogen-activated protein kinase kinase sek-1)
- fpn-1.1 (Solute carrier family 40 member)
- nhr-49 (NR LBD domain-containing protein;Nuclear hormone receptor family member nhr-49)
- vps-34 (Phosphatidylinositol 3-kinase catalytic subunit type 3)
- pdhk-2 (putative)
- hsf-1 (Heat shock transcription factor hsf-1)
- daf-4 (Cell surface receptor daf-4;Serine/threonine-protein kinase receptor;receptor protein serine/threonine kinase)
- daf-16 (Forkhead box protein O)
- C07E3.9 (Phospholipase A2)
- ain-1 (ALG-1 INteracting protein)
- lgg-1 (Protein lgg-1)
- rab-5 (small monomeric GTPase)
- lst-4 (PX domain-containing protein;Sorting nexin lst-4)
- dyn-1 (Dynamin)
- arf-6 (ADP-ribosylation factor 6)
- daf-2 (Insulin-like receptor subunit beta;Protein kinase domain-containing protein;receptor protein-tyrosine kinase)
- sma-6 (Serine/threonine-protein kinase receptor sma-6)
- vps-52 (Vacuolar protein sorting-associated protein 52 homolog)
- vab-3 (Paired box protein 6 homolog)
- alg-1 (Protein argonaute-1)
- pmk-1 (Mitogen-activated protein kinase pmk-1)
